Organism: Homo sapiens
Source: miEAA, NPInter mature

microRNAs (29):
- hsa-miR-1224-3p
- hsa-miR-1271-3p
- hsa-miR-135b-3p
- hsa-miR-136-3p
- hsa-miR-152-3p
- hsa-miR-182-3p
- hsa-miR-183-3p
- hsa-miR-188-3p
- hsa-miR-212-5p
- hsa-miR-217-5p
- hsa-miR-3184-5p
- hsa-miR-335-3p
- hsa-miR-4290
- hsa-miR-4292
- hsa-miR-483-3p
- hsa-miR-532-3p
- hsa-miR-548c-3p
- hsa-miR-583
- hsa-miR-591
- hsa-miR-597-5p
- hsa-miR-605-5p
- hsa-miR-615-3p
- hsa-miR-622
- hsa-miR-7-1-3p
- hsa-miR-7-2-3p
- hsa-miR-885-3p
- hsa-miR-887-3p
- hsa-miR-9-5p
- hsa-miR-96-5p

microRNA set: P4HB
